Organism: Homo sapiens
Source: Enrichr library Rummagene kinases
Set type: gene sets mined from supplementary tables of open-access papers
Resource: https://rummagene.com/

Genes (107):
- SULT2A1 (sulfotransferase family 2A member 1)
- NEGR1 (neuronal growth regulator 1)
- POLR2E (RNA polymerase II, I and III subunit E)
- TBC1D2 (TBC1 domain family member 2)
- HTR1B (5-hydroxytryptamine receptor 1B)
- ARMC3 (armadillo repeat containing 3)
- MME (membrane metalloendopeptidase)
- RIMS1 (regulating synaptic membrane exocytosis 1)
- P2RY12 (purinergic receptor P2Y12)
- ATP5PD (ATP synthase peripheral stalk subunit d)
- AHR (aryl hydrocarbon receptor)
- IPMK (inositol polyphosphate multikinase)
- NRP1 (neuropilin 1)
- CRX (cone-rod homeobox)
- EGFR (epidermal growth factor receptor)
- MRPL9 (mitochondrial ribosomal protein L9)
- ICA1 (islet cell autoantigen 1)
- TYK2 (tyrosine kinase 2)
- P2RY14 (purinergic receptor P2Y14)
- KLK12 (kallikrein related peptidase 12)
- GADD45G (growth arrest and DNA damage inducible gamma)
- ELOVL4 (ELOVL fatty acid elongase 4)
- SUCNR1 (succinate receptor 1)
- ZWINT (ZW10 interacting kinetochore protein)
- NPVF (neuropeptide VF precursor)
- GALNT17 (polypeptide N-acetylgalactosaminyltransferase 17)
- PTK2B (protein tyrosine kinase 2 beta)
- ENGASE (endo-beta-N-acetylglucosaminidase)
- TREML2 (triggering receptor expressed on myeloid cells like 2)
- HGF (hepatocyte growth factor)
- SNX8 (sorting nexin 8)
- AP5Z1 (adaptor related protein complex 5 subunit zeta 1)
- RYR1 (ryanodine receptor 1)
- FERD3L (Fer3 like bHLH transcription factor)
- LRRC25 (leucine rich repeat containing 25)
- HDAC9 (histone deacetylase 9)
- CNN2 (calponin 2)
- PDE1C (phosphodiesterase 1C)
- ELMO1 (engulfment and cell motility 1)
- SH3BGRL2 (SH3 domain binding glutamate rich protein like 2)
- ECH1 (enoyl-CoA hydratase 1)
- SIGLEC6 (sialic acid binding Ig like lectin 6)
- PLA2G4A (phospholipase A2 group IVA)
- GBP5 (guanylate binding protein 5)
- IRAK1BP1 (interleukin 1 receptor associated kinase 1 binding protein 1)
- HIP1 (huntingtin interacting protein 1)
- SYK (spleen associated tyrosine kinase)
- PAK4 (p21 (RAC1) activated kinase 4)
- LMX1A (LIM homeobox transcription factor 1 alpha)
- WARS2 (tryptophanyl tRNA synthetase 2, mitochondrial)
- OPN5 (opsin 5)
- MAGI2 (membrane associated guanylate kinase, WW and PDZ domain containing 2)
- MRPL58 (mitochondrial ribosomal protein L58)
- NFE2L3 (NFE2 like bZIP transcription factor 3)
- NUDT1 (nudix hydrolase 1)
- NME8 (NME/NM23 family member 8)
- ZNF488 (zinc finger protein 488)
- REEP6 (receptor accessory protein 6)
- RADIL (Rap associating with DIL domain)
- RET (ret proto-oncogene)
- SLC31A2 (solute carrier family 31 member 2)
- RGS4 (regulator of G protein signaling 4)
- APOBEC2 (apolipoprotein B mRNA editing enzyme catalytic subunit 2)
- AMPH (amphiphysin)
- LSM5 (LSM5 homolog, U6 small nuclear RNA and mRNA degradation associated)
- ABCA1 (ATP binding cassette subfamily A member 1)
- RAPGEF5 (Rap guanine nucleotide exchange factor 5)
- ELL (elongation factor for RNA polymerase II)
- CD33 (CD33 molecule)
- RASEF (RAS and EF-hand domain containing)
- ADRA1A (adrenoceptor alpha 1A)
- SLC7A10 (solute carrier family 7 member 10)
- SFTPD (surfactant protein D)
- TNFRSF21 (TNF receptor superfamily member 21)
- RXRG (retinoid X receptor gamma)
- SFMBT2 (Scm like with four mbt domains 2)
- TLL2 (tolloid like 2)
- CISD1 (CDGSH iron sulfur domain 1)
- DDR2 (discoidin domain receptor tyrosine kinase 2)
- KIAA1217 (KIAA1217)
- SDK1 (sidekick cell adhesion molecule 1)
- NUF2 (NUF2 component of NDC80 kinetochore complex)
- FKBP8 (FKBP prolyl isomerase 8)
- ADK (adenosine kinase)
- PCDH15 (protocadherin related 15)
- WHRN (whirlin)
- CBX3 (chromobox 3)
- ADAM28 (ADAM metallopeptidase domain 28)
- BMP5 (bone morphogenetic protein 5)
- ATP8B3 (ATPase phospholipid transporting 8B3)
- RGS16 (regulator of G protein signaling 16)
- ETFB (electron transfer flavoprotein subunit beta)
- CDK1 (cyclin dependent kinase 1)
- ACTB (actin beta)
- PIP5K1C (phosphatidylinositol-4-phosphate 5-kinase type 1 gamma)
- APOE (apolipoprotein E)
- TLE4 (TLE family member 4, transcriptional corepressor)
- ESCO2 (establishment of sister chromatid cohesion N-acetyltransferase 2)
- ISYNA1 (inositol-3-phosphate synthase 1)
- RPN1 (ribophorin I)
- CREB5 (cAMP responsive element binding protein 5)
- DHDH (dihydrodiol dehydrogenase)
- SLC9A9 (solute carrier family 9 member A9)
- LPAR1 (lysophosphatidic acid receptor 1)
- UBE2D1 (ubiquitin conjugating enzyme E2 D1)
- DLL3 (delta like canonical Notch ligand 3)
- SDK2 (sidekick cell adhesion molecule 2)

Set: PMC4028079-12864 2013 7037 MOESM2 ESM.xlsx-GWAS-GWE-GWL analysis-GWL-GWE-GWAS MASTL
Study: PMC4028079
